# regulation of cell projection size

Organism: Drosophila melanogaster
Source: Gene Ontology annotations
Aspect: biological process
Evidence codes: IMP mutant phenotype

A process that modulates the size of a cell projection.

Genes annotated directly (1):
- path (pathetic): involved in, IMP PMID:26063572; IMP PMID:26735916

Further genes annotated to more specific terms (1):
- Cad99C (Cadherin 99C)

Identifier: GO:0032536
Parent terms: is a regulation of cellular component size
Child terms with annotated genes: regulation of microvillus length (1)
